# CDAN1 (codanin 1)

Organism: Homo sapiens
Source: ChIP-Atlas target genes
Method: ChIP-seq peaks within 1 kb of the transcription start site, averaged over public experiments; at most 1,000 genes are listed

Genes ranked by mean peak score (16):
- MTRNR2L2 (MT-RNR2 like 2 (pseudogene))
- MTRNR2L8 (MT-RNR2 like 8 (pseudogene))
- XRCC2 (X-ray repair cross complementing 2)
- RAD21 (RAD21 cohesin complex component)
- POU2F1 (POU class 2 homeobox 1)
- COMMD9 (COMM domain containing 9)
- SSBP1 (single stranded DNA binding protein 1)
- NCAPG (non-SMC condensin I complex subunit G)
- SPRTN (SprT-like N-terminal domain)
- EXOC8 (exocyst complex component 8)
- TAF12 (TATA-box binding protein associated factor 12)
- ALS2 (alsin Rho guanine nucleotide exchange factor ALS2)
- OCIAD1 (OCIA domain containing 1)
- NUP214 (nucleoporin 214)
- IFI6 (interferon alpha inducible protein 6)
- PGK1 (phosphoglycerate kinase 1)
